# establishment of mitochondrion localization

Organism: Homo sapiens
Source: miEAA, miRPathDB GO Biological process mature

microRNAs (1):
- hsa-miR-9-5p
